Organism: Xenopus laevis
Source: Gene Ontology annotations
Aspect: molecular function
Evidence codes: IEA electronic annotation

Genes annotated directly (2):
- isyna1.L: enables, IEA
- isyna1.S: enables, IEA

GO term: inositol-3-phosphate synthase activity
Catalysis of the reaction: D-glucose 6-phosphate = 1D-myo-inositol 3-phosphate. This reaction requires NAD, which dehydrogenates the CHOH group to CO at C-5 of the glucose 6-phosphate, making C-6 into an active methylene, able to condense with the aldehyde at C-1. Finally, the enzyme-bound NADH reconverts C-5 into the CHOH form.
Identifier: GO:0004512
Parent terms: is a intramolecular lyase activity
